# TG(15:0/20:2n6/20:0)

Organism: Homo sapiens
Source: Harmonizome dataset HMDB Metabolites of Enzymes
Set type: metabolite
Association: protein-metabolite associations by manual literature curation
Measurement: association by literature curation

Genes (34):
- APOA1 (apolipoprotein A1)
- APOA4 (apolipoprotein A4)
- APOA5 (apolipoprotein A5)
- APOB (apolipoprotein B)
- APOC3 (apolipoprotein C3)
- APOE (apolipoprotein E)
- CD36 (CD36 molecule (CD36 blood group))
- CEL (carboxyl ester lipase)
- CES1 (carboxylesterase 1)
- CETP (cholesteryl ester transfer protein)
- CPT1A (carnitine palmitoyltransferase 1A)
- CPT1B (carnitine palmitoyltransferase 1B)
- CPT2 (carnitine palmitoyltransferase 2)
- DGAT1 (diacylglycerol O-acyltransferase 1)
- DGAT2 (diacylglycerol O-acyltransferase 2)
- LIPA (lipase A, lysosomal acid type)
- LIPC (lipase C, hepatic type)
- LIPE (lipase E, hormone sensitive type)
- LIPF (lipase F, gastric type)
- LIPG (lipase G, endothelial type)
- LPL (lipoprotein lipase)
- MGLL (monoglyceride lipase)
- MOGAT1 (monoacylglycerol O-acyltransferase 1)
- MOGAT2 (monoacylglycerol O-acyltransferase 2)
- MOGAT3 (monoacylglycerol O-acyltransferase 3)
- MTTP (microsomal triglyceride transfer protein)
- P4HB (prolyl 4-hydroxylase subunit beta)
- PLB1 (phospholipase B1)
- PNLIP (pancreatic lipase)
- PNLIPRP1 (pancreatic lipase related protein 1)
- PNLIPRP2 (pancreatic lipase related protein 2 (gene/pseudogene))
- PNPLA3 (patatin like domain 3, 1-acylglycerol-3-phosphate O-acyltransferase)
- PNPLA4 (patatin like domain 4, phospholipase and triacylglycerol lipase)
- SLC27A1 (solute carrier family 27 member 1)

Link: http://www.hmdb.ca/metabolites/HMDB43456
